incomplete caudal neuropore closure
Mus musculus (genes given as human orthologs), Harmonizome dataset MPO Gene-Phenotype Associations

incomplete joining together of the neural folds of the caudal opening of the neural tube; failure of caudal neuropore closure results in spina bifida, the severity of which depends on how much of the spinal cord remains exposed (Mammalian Phenotype Ontology, MP_0012707)

Link: http://www.informatics.jax.org/searches/Phat.cgi?id=MP:0012707
Set type: phenotype
Association: gene-phenotype associations from phenotyping studies of knockout mice
Measurement: association by various assays depending on phenotype

Genes (9):
- ALDH1A2 (aldehyde dehydrogenase 1 family member A2)
- CSK (C-terminal Src kinase)
- GRHL2 (grainyhead like transcription factor 2)
- MGAT1 (alpha-1,3-mannosyl-glycoprotein 2-beta-N-acetylglucosaminyltransferase)
- MSGN1 (mesogenin 1)
- PLXNB2 (plexin B2)
- RAB23 (RAB23, member RAS oncogene family)
- SP8 (Sp8 transcription factor)
- TULP3 (TUB like protein 3)
